linear element
Candidozyma auris, Gene Ontology annotations

A proteinaceous scaffold associated with fission yeast chromosomes during meiotic prophase. Linear elements consist of a protein complex, LinE, with four main structural components (Rec10, Rec25, Rec27, and Mug20 in S. pombe) associated with chromatin. The resulting structure is related to but not equivalent to the synaptonemal complex.

Identifier: GO:0030998
Parent terms: is a synaptonemal structure
Aspect: cellular component
Evidence codes: IEA electronic annotation

Genes annotated directly (1):
- B9J08_005259: located in, IEA
